GATA6 human
Homo sapiens, Enrichr library TRRUST Transcription Factors 2019

Set type: curated targets of a transcription factor
Resource: https://www.grnpedia.org/trrust/

Genes (9):
- APOA1 (apolipoprotein A1)
- CAV1 (caveolin 1)
- CYP11A1 (cytochrome P450 family 11 subfamily A member 1)
- CYP17A1 (cytochrome P450 family 17 subfamily A member 1)
- DAB2 (DAB adaptor protein 2)
- DKK1 (dickkopf Wnt signaling pathway inhibitor 1)
- PLAU (plasminogen activator, urokinase)
- SULT2A1 (sulfotransferase family 2A member 1)
- VWF (von Willebrand factor)
